protein polyubiquitination
Xenopus laevis, Gene Ontology annotations

Addition of multiple ubiquitin groups to a protein, forming a ubiquitin chain.

Identifier: GO:0000209
Synonyms: protein polyubiquitinylation; protein polyubiquitylation
Parent terms: is a protein ubiquitination
Child terms with annotated genes: protein K29-linked ubiquitination (2); protein K27-linked ubiquitination (2); protein K63-linked ubiquitination (13); protein K48-linked ubiquitination (16); protein K11-linked ubiquitination (6); protein K6-linked ubiquitination (3); protein branched polyubiquitination (2); protein K33-linked ubiquitination (1)
Aspect: biological process
Evidence codes: IDA direct assay; IEA electronic annotation; ISS sequence or structural similarity

Genes annotated directly (1):
- rmnd5a.L (required for meiotic nuclear division 5 homolog A L homeolog): acts upstream of or within, IDA PMID:25793641

Genes annotated directly: acts upstream of or within, IEA (22):
fbxl7.S, rnf180.S, rnf152.L, mkrn1.S, mkrn2.L, ube3a.S, rnf126.S, cul3.S, trim32.L, cul3.L, rnf115.L, peli1.L, ube3c.S, peli2.L, ube3b.S, ube3a.L, rnf126.L, hectd2.S, rnf115.S, peli2.S, mkrn3.S, ube3c.L

Genes annotated directly: acts upstream of or within, ISS (7):
dda1.L, dtl.L, dtl.S, fbxl17.L, rc3h1.L, rnf41.S, smurf1.L

Further genes annotated to more specific terms (28):
- anapc4.L (anaphase promoting complex subunit 4 L homeolog)
- klhl20.L (kelch like family member 20 L homeolog)
- ube2s.S (ubiquitin conjugating enzyme E2 S S homeolog)
- rnf146.S (ring finger protein 146 S homeolog)
- wdr24.L (WD repeat domain 24 L homeolog)
- rnf152.S (ring finger protein 152 S homeolog)
- rbx1.L (ring-box 1, E3 ubiquitin protein ligase L homeolog)
- traf6.L (TNF receptor associated factor 6 L homeolog)
- ube2s.L (ubiquitin conjugating enzyme E2 S L homeolog)
- cul1.S (cullin 1 S homeolog)
- hace1.L (HECT domain and ankyrin repeat containing E3 ubiquitin protein ligase 1 L homeolog)
- skp2.L (S-phase kinase-associated protein 2, E3 ubiquitin protein ligase L homeolog)
- cblb.L (Cbl proto-oncogene B, E3 ubiquitin protein ligase L homeolog)
- znrf1.S (zinc and ring finger 1, E3 ubiquitin protein ligase S homeolog)
- spsb3.L (splA/ryanodine receptor domain and SOCS box containing 3 L homeolog)
- cul1.L (cullin 1 L homeolog)
- traf6.S (TNF receptor associated factor 6 S homeolog)
- traf2.L (TNF receptor associated factor 2 L homeolog)
- prpf19.L (pre-mRNA processing factor 19 L homeolog)
- anapc15.L (anaphase promoting complex subunit 15 L homeolog)
- rnf168.L (ring finger protein 168, E3 ubiquitin protein ligase L homeolog)
- rnf8.L (ring finger protein 8, E3 ubiquitin protein ligase L homeolog)
- rnf8.S (ring finger protein 8, E3 ubiquitin protein ligase S homeolog)
- anapc16.L (anaphase promoting complex subunit 16 L homeolog)
- cblb.S (Cbl proto-oncogene B, E3 ubiquitin protein ligase S homeolog)
- rbx1.S (ring-box 1, E3 ubiquitin protein ligase S homeolog)
- ube2c.L (ubiquitin conjugating enzyme E2 C L homeolog)
- kcmf1.L (potassium channel modulatory factor 1 L homeolog)
